GO term: cardiac muscle cell development
Species: Xenopus laevis
Database: Gene Ontology annotations
Description: The process whose specific outcome is the progression of a cardiac muscle cell over time, from its formation to the mature state.
Identifier: GO:0055013
Synonyms: cardiac muscle fiber development; cardiac muscle fibre development; cardiomyocyte cell development; heart muscle cell development
Parent terms: is a striated muscle cell development; is a cardiac cell development; part of cardiac muscle cell differentiation
Child terms with annotated genes: cardiac myofibril assembly (2); ventricular cardiac muscle cell development (1)
Aspect: biological process
Evidence codes: IEA electronic annotation

Genes annotated directly (1):
- nrg1.L (neuregulin 1 L homeolog): acts upstream of or within, IEA

Further genes annotated to more specific terms (2):
adprhl1.L, adprhl1.S
